microRNA set: mammary gland alveolus development (GO:0060749)
Species: Rattus norvegicus
Database: miEAA, GO Annotations indirect mature

microRNAs (8):
rno-miR-16-5p, rno-miR-29a-3p, rno-miR-203a-3p, rno-miR-29b-3p, rno-miR-26b-5p, rno-miR-34a-5p, rno-miR-150-5p, rno-miR-322-5p
